Organism: Homo sapiens
Source: Human Phenotype Ontology gene annotations

Genes with this phenotype in their diseases (1):
- ABCG8 (ATP binding cassette subfamily G member 8): sitosterolemia 1 (OMIM:210250)

Phenotype: Hyperapobetalipoproteinemia
Hyperapobetalipoproteinemia is defined as the combination of a normal low density lipoprotein (LDL) cholesterol in the face of an increased LDL apolipoprotein B (apoB) protein.
Identifier: HP:0008158
Parent terms: is a Abnormal circulating lipid concentration
